Organism: Homo sapiens
Source: miEAA, NPInter mature

microRNAs (1):
hsa-miR-142-3p

microRNA set: C1orf9
